# endopeptidase inhibitor activity

Organism: Candida albicans SC5314
Source: Gene Ontology annotations
Aspect: molecular function
Evidence codes: IBA biological aspect of ancestor

Binds to and stops, prevents or reduces the activity of an endopeptidase.

Genes annotated directly (1):
- CAALFM_C402340WA (uncharacterized protein): enables, IBA

Further genes annotated to more specific terms (1):
KEX2

Identifier: GO:0004866
Parent terms: is a peptidase inhibitor activity; is a endopeptidase regulator activity
Child terms with annotated genes: serine-type endopeptidase inhibitor activity (1)
